Organism: Homo sapiens
Source: ChEA3 tissue library, skin
Content: genes co-expressed with the factor in samples of this tissue

Co-expressed genes (300):
PXK, SEC22B, C1orf198, FTL, SAR1A, PKIG, RP11-553P9.1, RP11-175P19.2, ARID5B, GLT8D2, SGCE, FTLP3, KDELR3, IFITM2, FTLP2, EEF1A1P8, ADH5, RP11-288E14.2, ANXA2P3, GLRXP3, EEF1A1P14, EEF1A1P28, EEF1GP1, TLK1, CALU,
MYLK, FAP, SELENOM, GSTM3, REXO2, RP11-64K7.1, RPS16P9, SRP14, DPYSL2, BICC1, ANXA5, RP11-9D8.1, NQO1, FBLN5, BAG2, EEF1A1P2, TMEM35B, MASP1, RPL7P8, RPS15P9, AC018738.2, C6orf62, RPS18P13, STAT2, GAPDHP72,
FAM114A1, GLRX, DHRS3, RPL5P15, AC006386.1, AC012005.1, RPL7P47, RP11-439L8.2, PHACTR2, RPL21P7, FOXL2NB, CHRM2, RP13-93L13.2, FTLP5, CTD-2063L20.1, ANXA2P1, VAMP5, EEF1A1P22, CTTN, FECH, TMEM263, TWSG1, RPL3P7, EEF1A1P25, RP11-118H4.1,
CYP3A43, GAPDHP73, C1GALT1C1, MORF4L1, LYL1, ARF4, RP11-111F16.2, SEMA5A, CHP1, HSPB3, RP11-278L15.6, RP11-100N21.1, ZEB1, EEF1A1P9, DAB2, RPL5P18, ORAI3, EEF1A1P36, LILRA2, EEF1A1P34, NPM1P8, SLC25A5P1, TXLNA, NDUFV2P1, ARL6IP5,
TAPBP, CRISPLD2, TMEM176B, HSP90AA6P, GAPDHP64, SEC31A, BNIP3L, RPL4P1, RPL15P20, CAPZA1, RPL5P17, AC093107.7, SERPINB6, RP4-641G12.4, PDE5A, ARSB, RPS27AP3, AC079834.1, PSME2P2, ACTBP9, RP11-26H16.1, CDC42P3, RP11-466F5.6, SKP1, FNIP1,
RPL7P6, ACTG1P19, AP000436.4, GAPDHP74, GAPDHP21, TMSB4XP4, RP11-752P2.1, RP11-490K7.1, RP11-229M1.2, RP11-113D6.10, RPS3AP49, ANXA2P2, ACTBP11, RP11-69L16.5, ARMC9, RPL3P5, RPL21P2, TMEM98, GAPDHP70, PCDHGA5, RPSAP53, SGCB, GAPDHP69, SLC38A11, RPL21P127,
RP11-134K1.2, FKBP1C, PRKG1, PRXL2C, CNP, RP11-12M9.4, RUNX1T1, RP11-169K16.8, RP11-353H3.1, RPL21P33, YIPF5, CTC-260E6.12, EEF1A1P29, RP11-136I14.3, RPL21P134, EEF1A1P26, PPP1CB, EEF1A1P38, PIP4K2A, FTLP17, RIT1, PSG10P, EIF4A1P4, CFL2, MIER1,
FAM171B, CTD-2108O9.4, RP11-570G20.1, WASHC3, AC004870.5, NPM1P33, GAPDHP1, EEF1A1P19, NNMT, RP11-234B24.6, APOL2, GOLM2, BEX3, ACTG1P11, ACTG1P2, EEF1A1P42, RND3, RP11-488L18.1, RP11-307L3.2, MARCKS, REV3L, CPED1, RP11-468E2.4, CTC-543D15.1, RP11-288H12.3,
ETV6, RP1-72A23.3, NAP1L1P3, RP11-467I20.3, CTD-2547L16.3, IAH1, RHOBTB3, TMEM60, MSRB3, RP11-407P2.1, SPCS2P4, STOM, LEPROT, MYLKP1, NBPF17P, RP11-778D9.4, LRTM1, EEF1A1P30, RP11-253E3.1, RP11-79P5.10, IGDCC4, RP11-62E14.2, PHKG1, L3HYPDH, RPL3P3,
RNASEK-C17orf49, RPL5P1, ESD, PTEN, CH17-12M21.1, RPL3P12, RPS6P25, MEIS1, FHL1, ADH5P4, CTC-487M23.8, RP11-49K24.6, MFAP2, CNN2P4, RP11-85G20.2, ADH5P2, RP11-611O2.3, STRN3, RPL15P2, NAP1L1P1, RPL21P111, RECK, SLC48A1, TANK, RP11-190C22.1,
TCEAL9, RP11-229P13.2, PTGR1, SIGLEC8, CD44, LY96, ARHGAP1, GAPDHP71, RP11-302I18.1, AC104634.3, TMEM230, RPL3P8, FOXF1, SH3BGRL, RP11-400K9.1, GSTM4, RAET1K, RNF7, CHURC1-FNTB, LBH, RPS27L, RPL15P18, RPL10P3, SIGLEC11, SVBP,
TWIST1, WNT5A, LGALS1, IL10RB, PDE7B, SVOP, CSRP2, RP11-247I13.3, NAMPTP1, CSNK1A1, RP11-254A17.1, SCN11A, SEPTIN7, RP11-16E23.4, RP11-665C16.9, RPL3P1, GAPDHP38, TPT1P9, RPL5P28, PGM3, FTH1P10, GPX8, SLC16A4, RP11-267J23.1, IAPP

Transcription factor: JAZF1 (JAZF zinc finger 1)
